Organism: Homo sapiens
Source: Enrichr library Rummagene signatures
Set type: gene sets mined from supplementary tables of open-access papers
Resource: https://rummagene.com/

Labelled down (60):
ABCA3 ACACB AGBL5 ANKRD6 ARHGAP25 ASB1 ATG14 ATXN7 CAV2 CCAR2 CMPK2 CRAMP1 CUTC DARS1 DMWD DRAP1 ERBB2 ERO1A FBXO33 FBXO7 FOXK1 FRYL FZD6 IGSF8 IKBKE
KIAA2013 LSR MAP3K20 MIEF2 NCKIPSD NCOA3 NEDD4L NEMF NPEPPS PARP11 PCBP4 PCTP PDCD4 RABGAP1 RAD23B RASGEF1B RCOR3 RIPK4 RNF213 RPS6KA1 RSAD2 RYK SCAF11 SIDT2 SIPA1L3
SLC60A2 SMAD7 SMG6 SOS1 TECTB TGIF1 TMEM131L TNFSF13B UBALD2 WHAMM

Set: PMC9845366-41598 2022 26976 MOESM22 ESM.xlsx-unique Down Torp rad-Unnamed 2
Study: PMC9845366
